# Decreased Pancreatic Beta Cell Mass MP:0009114

Organism: Mus musculus
Source: Enrichr library MGI Mammalian Phenotype Level 4 2024
Set type: genes associated with a phenotype
Resource: http://www.informatics.jax.org/

Genes (29):
- Mir375 (microRNA 375)
- Cd38 (CD38 antigen)
- Alx3 (aristaless-like homeobox 3)
- Dnajc3 (DnaJ heat shock protein family (Hsp40) member C3)
- Tlr3 (toll-like receptor 3)
- Ildr2 (immunoglobulin-like domain containing receptor 2)
- Hprt1 (hypoxanthine phosphoribosyltransferase 1)
- Bglap (bone gamma carboxyglutamate protein)
- Uox (urate oxidase)
- Lep (leptin)
- Col5a3 (collagen, type V, alpha 3)
- Slc2a2 (solute carrier family 2 (facilitated glucose transporter), member 2)
- Prlr (prolactin receptor)
- Irs2 (insulin receptor substrate 2)
- Pttg1 (pituitary tumor-transforming gene 1)
- Kcnh6 (potassium voltage-gated channel, subfamily H (eag-related), member 6)
- INS
- Pdx1 (pancreatic and duodenal homeobox 1)
- Manf (mesencephalic astrocyte-derived neurotrophic factor)
- Gck (glucokinase)
- Myd88 (myeloid differentiation primary response gene 88)
- Ghr (growth hormone receptor)
- Sox9 (SRY (sex determining region Y)-box 9)
- Hnf1a (HNF1 homeobox A)
- Cacna1d (calcium channel, voltage-dependent, L type, alpha 1D subunit)
- Rps6kb1 (ribosomal protein S6 kinase B1)
- Gdf11 (growth differentiation factor 11)
- Sertad1 (SERTA domain containing 1)
- Sgpp2 (sphingosine-1-phosphate phosphatase 2)
